UGGUUAU
Homo sapiens, miEAA, miRBase Seed family mature

microRNAs (2):
- hsa-miR-487a-5p
- hsa-miR-487b-5p
